# autosomal recessive intellectual developmental disorder 60

Organism: Xenopus tropicalis
Source: Alliance of Genome Resources disease annotations
Evidence codes: IEA electronic annotation

An autosomal recessive intellectual developmental disorder that has material basis in homozygous mutation in the TAF13 gene on chromosome 1p13.

Associated genes (1):
- taf13 (TATA-box binding protein associated factor 13): implicated via orthology, IEA based on TAF13 (Hsa)

Identifier: DOID:0081222
Synonyms: INTELLECTUAL DISABILITY, AUTOSOMAL RECESSIVE 60; Mental Retardation, Autosomal Recessive 60; MRT60; TAF13-RELATED CONDITION
Parent terms: is a autosomal recessive intellectual developmental disorder
